BCL3 (BCL3 transcription coactivator)
Homo sapiens, RegNetwork

Targets (462):
QRFP KLK7 SULT2A1 H2BC7 SNORD4B KRT31 DUOX1 C12orf57 PPAN-P2RY11 LGALS7 CLIC1 SNORD29 SLC25A11 IGFL3 H4C9 GP1BB SNHG5 SPIB RBM4 LOC100129034 UNK LYPD5 HIC1 RXRA RNF167
TRMT2A MYL6 SNORA64 PLCG2 NAT10 THAP7 DDAH2 HDAC1 KLK9 SNORA3A KRT6C H1-5 C6orf47 H2AC16 ARVCF CBX5 SNORA32 SNHG29 TRAF4 TXNRD2 SNORD35A POLG2 PABPN1L SNORA31 PROM2
CFAP251 SNORA18 VEZF1 MTFR2 TP53AIP1 SNORD2 ACTG1 TSPO SNORD4A ETFB NPNT SHD ZFP36L1 SNORA75 CROCCP2 LGALS7B MAT2A ASTL SNORA33 LIME1 SNORD6 PDE4DIP IL4I1 SNAP29 SRCAP
HNRNPA1P10 HSPA5 TLCD1 HNRNPA2B1 SNAPC5 SLC25A1 SNORD48 RPS11 SNORA62 MGC16275 CEACAM5 IL12RB1 EEF1A1 RPL23A ADARB1 SNORD77 FANCA H3C2 SNORD78 MRPL40 SNORD50A RTL10 NFKB2 GPR55 ENOPH1
SNORD75 KRTDAP CALML3 SNORD31 SNORA10 MYB COMT MAPK3 KAT5 SSTR1 RACK1 SLC2A5 HCST MBD6 H2BC5 GNB1L PARD6B KLK11 SNORD100 CREBBP RNU4ATAC CCN2 TNS4 CD37 COX20
KRT5 RANBP1 H4C2 SELP PTPN6 RAB36 ACTB FXYD3 SNORD33 RHD IRX4 CNFN RPSA POLDIP3 RPL13AP5 FOSL1 PHOSPHO1 MTRNR2L2 DDX5 TANGO2 AIF1L SDF2L1 SLC3A2 FAM78A CDH13
KLK6 DMKN SNORD12B SNORD47 RASAL3 SNORD74 C19orf48P HDAC3 PPM1K MAPK1 NPAS4 H2AC12 HNRNPDL NEK6 ZNF595 ROCK1P1 RPL38 GNA15 CRKL PPAN ZCCHC7 ZNF280B H3C6 MTRNR2L8 BCR
P2RY11 H2AC11 PTMA EIF4A1 SNHG1 MTRNR2L1 FIBCD1 H4C4 MYH14 ENO1 KLK5 SNORD105 ACP4 SNORD20 GAPDH SNORD79 PWAR1 SNHG3 RPL27A H1-2 GSC EGR1 RUVBL2 RCC1 RPS6
SNORD5 H2AC20 H1-3 FOS ARHGDIA CTNNB1 SNORA56 SNORA48 ZGRF1 CEACAM6 HDAC6 APP PFN1 SHC1 C16orf54 SNORD96A SLC35B2 H3C11 SNORD32A POU2F2 H2AC17 RNU12 TENT5B H3C4 PAIP2
GSDMA TPM1 H2AC7 GSK3A GUCY2C CRYZL1 SNORD25 SNORA25 TOP3B NEK8 H2BC11 KRT6A NBPF1 CCDC17 SNORD50B FAHD2B BCAS1 GPANK1 KLF6 HNRNPA1 SNORA3B GTF2B CD68 RNU11 YPEL1
RSPH14 FBXW4P1 IRF2 GTF2A1 MSH4 TBP ARPC1A SNORD42B POLR1C PIR HERC5 SLC25A6 STX5 LINC00515 CORO1A IGFL1 MST1P2 CALML5 NKG7 SDR42E1 SCFD1 SNORA40 CEP95 NFE2 HIRA
SNORA81 H3-3B GAS5 ZNF280A SNORD10 SNORD35B OAZ2 BCAS4 DARS1 MDC1 H4C13 FYN KRT15 CACYBP NDUFB10 SNORD12C RPL37 FCER2 NIBAN3 SNORD72 TSPOAP1 RPL13A KRT1 LIPC COPS5
CLDND1 SNORD76 AMN XG CCDC144NL FCMR NUP214 PPP1R13B ITGAL SNORD27 SNHG32 CD74 MCM7 RFTN1 GPR132 PPM1F HSH2D CD70 THSD4 KRT13 EIF4A2 SNORD105B SP140 N4BP2 P4HB
NLE1 SNORA4 CDC45 DUSP2 H4C5 RAB34 TRIM69 TRAF3 SNORA6 KRT19 SNORD42A BARD1 SNORD80 PHF19 UFD1 SNORD26 GRHL3 PRR7 AJM1 TNFRSF6B GSE1 SNORD88A SNX5 ZFAS1 AFTPH
SNORA1 SLC16A14 CTCF ZBTB37 P2RY8 MOV10 TUBA1C KRT14 CCDC116 CCDC85B SNORD82 YPEL4 NCOA1 DGCR8 FIBP CEACAM21 MALAT1 H2BC12 RPL36 ZDHHC8 DENND1C SNORD28 SNORD88B SNORD30 C22orf39
RUNX3 KLC3 LAMC3 PRAME-AS SNORD65 MPDU1 TUBB SNORA36A SNORD52 NFKB1 P2RY10 EGFR SNORD81 YDJC HSP90AB1 ITGAX FANK1 SBSN NEAT1 RPS2 SNORA8 PYCARD CASP14 HMGA1 KLK10
ANKRD30BL HVCN1 KRT16 ZNF587 SNORD95 H2BC17 FAT1 SEPTIN5 SNORD49B OPTN UNC45B GP6 SNORD44 PMF1 KRT75 RAB9A UBE2L3 NAPSA TXNIP CLP1 DDIT3 JUN TLR7 LILRB1 FBXL18
SNORA67 EBI3 RELA RPS12 CBX3 SNORD88C CYP1B1 PPIL2 TAF12 ZNF718 SNORD12 EIF3G SNORD17 THAP7-AS1 SPN SNORD22 SNORA63 DUOXA1 CD79A HNRNPAB WDR74 ABL1 GSK3B NUDT8 KIF2C
SNORD34 ERCC1 PI4KA MYL2 ROMO1 KLK8 SNORD49A COPS6 LSR SNORD101 LARP7 PRAME
